Gene set: ovarian neoplasms
Species: Homo sapiens
Database: Harmonizome dataset GAD Gene-Disease Associations
Set type: disease
Association: gene-disease associations curated from genetic association studies
Measurement: genetic association by data aggregation from genome-wide association and other genetic association studies

Genes (7):
- KRAS (KRas proto-oncogene, GTPase)
- MMP13 (matrix metallopeptidase 13)
- BABAM1 (BRISC and BRCA1 A complex member 1)
- SKAP1 (src kinase associated phosphoprotein 1)
- ANKLE1 (ankyrin repeat and LEM domain containing 1)
- MMP12 (matrix metallopeptidase 12)
- TIPARP (TCDD inducible poly(ADP-ribose) polymerase)
